Transcription factor: UNCX (UNC homeobox)
Species: Homo sapiens
Database: ChEA3 tissue library, osteoblast
Content: genes co-expressed with the factor in samples of this tissue

Co-expressed genes (300):
AC006548.26, AC073464.11, AP000362.1, CASP1P1, CH17-60O17.1, CH17-60O17.4, CTD-2272G21.1, CTD-2526L21.2, CTD-2587H24.4, CTD-2651B20.2, CYP4F32P, DUX4L10, DUX4L11, DUX4L14, DUX4L15, ENSAP3, FAM8A3P, FGFR1OP2P1, GAGE12C, GAGE12D, GKN3P, HBZ, HMGB1P29, IGHV3-42, IGHV3-79,
IGLV3-29, IGLV7-46, KRTAP8-2P, LA16C-349E11.1, MAGEB2, MGAT2P1, MRPL50P1, MTCO2P4, MYCLP2, NCOR1P3, OR8S21P, PPP1R26P3, PPP1R2P5, RP1-66C13.4, RP11-1149M3.2, RP11-130N24.2, RP11-16F15.4, RP11-179A10.3, RP11-197B12.1, RP11-294C11.11, RP11-294C11.3, RP11-300I6.5, RP11-366M4.14, RP11-408E5.4, RP11-432M8.19,
RP11-544M22.3, RP11-636N17.1, RP11-983G14.2, RP4-607J2.1, RPL7P3, RPP40P2, SSR1P2, TRBV12-2, TRIM43CP, TRIM51BP, UGT1A5, USP17L12, USP17L21, VDAC1P12, VN1R91P, SHD, MYOD1, IRS4, VGLL2, GATA5, MYF5, RP6-24A23.6, OR10R3P, MEPE, PAX7,
F13A1, GPR179, RP1-302G2.5, RAPSN, TAC3, WT1, ELAVL2, TNNI1, RP11-320N7.1, C6orf15, KCNH2, CHRND, AC006022.4, AF238380.8, FAM166AP1, FGF4, FIGLA, IL6RP1, MS4A13, OR7E83P, RP11-230C9.1, RP5-1100H13.3, RP5-831C21.1, SPIC, TRIM49D1,
YY1P1, ACTC1, ASB5, MYL1, MSTN, MYMK, NCAPGP2, MYL2, XAGE1A, MYH7, L1CAM, LBX1, BECN2, UTF1, POU4F1, NPY5R, GABRA3, FNDC5, ALPK3, CDH15, MYOG, NKX2-1, BPIFA1, SMYD1, HOXB8,
SOX8, ADGRA1, CIR1P2, HOXB6, MYBPC1, PAGE2, AVPR2, NGFR, CHRNA1, NOP56P2, WNT3A, OR2W3, EPHA7, MAGEB6, PRAME, BEND4, HOXB5, KCNQ2, CDX2, DUSP9, KLHL41, LHX6, SFRP5, TNNT2, MNX1,
SGCA, UTS2R, PRRT4, MYL11, ACTA1, CAMKV, SBK2, MYO18B, CAV3, NKX2-4, MMP9, CT45A10, RP11-775A1.2, FOXD3, HS3ST5, SOX21, KLK8, RP11-723C11.2, DUSP13B, HOXB9, GZMB, SAGE1, PRR35, HOXB3, FLT4,
FITM1, CKM, NRAP, NNAT, MB, SP9, XIRP2, NES, TNFRSF13C, DUX4L13, GH2, IGHVII-65-1, HMX1, CBFA2T3, ARPP21, MAPK15, TNNC1, TCF15, AMH, MYBPH, GALNT13, IGFBPL1, GATA4, MAGEA2, JPH1,
KLHL40, MAGEA1, CHRNG, MYO3A, PAGE5, ELMOD1, HOOK1, ACTB, OLIG2, TRIM58, ARHGAP4, MUSK, GATM, PITX3, MYF6, VASH2, MGAT5B, NKX3-2, RBFOX1, FXYD6, FAM163B, MEGF10, AC079987.2, RP13-26D14.2, TRGV2,
CHRNA4, TP73, RP11-551L14.8, MAGEA4, FGFR4, EN2, RASGRF1, PRF1, BMP7, TNNT3, MPO, LRRC17, RP1-85D24.1, SFTA3, LAD1, LTK, MATK, MYCL, DOK7, DLL1, ILF3, LHX1, GABRQ, TBX20, SMPX,
COX6A2, NKAIN4, CHRNB1, HAND1, LIN28B, QRFPR, GPC2, PRDM13, GBX1, TMEM229A, FOLR1, CA2, IGKV1OR-2, LYPD6, NKX1-2, KCNJ4, FRMPD1, OR2T8, BHLHE23, CARD18, GRPEL2P3, IGHV7-81, IGLC3, NUP210P1, OR2AT2P,
OR7E163P, RP11-169D4.4, RP11-273P3.1, RP11-63E5.1, RPL23AP28, CRPP1, RP11-641A6.8, SCGB1C1, TRDV2, VSIG2, TRIM55, NCAM1, HBB, HOXB4, MEIOB, CTD-2318O12.1, RP11-415I12.2, COBL, OR4F4, PRPH, WNK2, ST8SIA4, PDX1, SLF2, FXYD6-FXYD2
